Compound: PF-526014
Species: Homo sapiens
Database: Probes & Drugs

Targets (6):
- KCNH2 (potassium voltage-gated channel subfamily H member 2): biochemical pActivity 5.16
- SLC6A3 (solute carrier family 6 member 3): cellular pActivity 5.58
- CYP2D6 (cytochrome P450 family 2 subfamily D member 6 (gene/pseudogene)): biochemical pActivity 4.52
- CYP3A4 (cytochrome P450 family 3 subfamily A member 4): biochemical pActivity 4.52
- SLC6A2 (solute carrier family 6 member 2): cellular pActivity 7.8
- SLC6A4 (solute carrier family 6 member 4): cellular pActivity 7.89
